microRNA set: endothelin B receptor binding (GO:0031708)
Species: Mus musculus
Database: miEAA, GO Annotations indirect mature

microRNAs (1):
- mmu-miR-105
